heterochromatin organization
Xenopus tropicalis, Gene Ontology annotations

Any process that results in the specification, formation or maintenance of the physical structure of eukaryotic heterochromatin, a compact and highly condensed form of chromatin.

Identifier: GO:0070828
Synonyms: heterochromatin organisation
Parent terms: is a chromatin organization
Child terms with annotated genes: heterochromatin formation (71); heterochromatin boundary formation (1)
Aspect: biological process
Evidence codes: IBA biological aspect of ancestor; ISS sequence or structural similarity

Genes annotated directly (4):
- hp1bp3 (heterochromatin protein 1 binding protein 3): involved in, IBA
- loxl2 (lysyl oxidase like 2): acts upstream of or within, ISS
- setdb1 (SET domain bifurcated 1): involved in, IBA
- setdb2 (SET domain bifurcated 2): involved in, IBA

Further genes annotated to more specific terms (70):
sirt1, cbx1, lmnb1, TGas113e22.1, LOC100485854, znfx1.2, nrde2, h2ac13, pole3, bend3, h2ac12, h2ax.2, piwil2, lmnb2, mbd2, LOC100487632, LOC100496089, macroh2a1, smarca2, macroh2a2, ankfy1, h2ac21, mphosph8, hat1, LOC101733262,
lmnb3, h2ac17, h2az1, sirt2, ezh2, spty2d1, eed, hdac2, dot1l, tdrd5, h2ac7, TGas081o10.1, h2ax, hells, LOC101734900, h3c13, LOC100485548, cbx3, LOC100492975, suv39h2, hdac1, LOC116407737, LOC116411533, h2ac16, znfx1,
LOC100488903, trip12, smarcad1, atrx, rsf1, LOC100496244, ezh1, hdac8, LOC101731006, bahd1, mbd3, lmna, LOC100491383, fam172b, rrp8, arb2a, smarca4, bap1, LOC100488074, LOC100486672
